Organism: Mus musculus
Source: miEAA, miRWalk GO mature

microRNAs (25):
- mmu-let-7b-5p
- mmu-miR-106b-5p
- mmu-miR-122-5p
- mmu-miR-130a-3p
- mmu-miR-136-5p
- mmu-miR-146a-5p
- mmu-miR-15a-5p
- mmu-miR-17-5p
- mmu-miR-181a-5p
- mmu-miR-18a-5p
- mmu-miR-19b-3p
- mmu-miR-20a-5p
- mmu-miR-23b-3p
- mmu-miR-24-3p
- mmu-miR-27b-3p
- mmu-miR-301b-3p
- mmu-miR-30e-5p
- mmu-miR-324-3p
- mmu-miR-340-5p
- mmu-miR-34a-5p
- mmu-miR-34b-5p
- mmu-miR-362-5p
- mmu-miR-425-5p
- mmu-miR-503-5p
- mmu-miR-9-5p

microRNA set: GO0060548 negative regulation of cell death
